Curated Gene Ontology annotations of one organism
Evidence codes: ISS sequence or structural similarity

calcium ion binding (molecular function, GO:0005509)
- PVALB (Parvalbumin alpha): enables, ISS

Organism: Gerbillus sp.
